# GO0007126 meiosis

Organism: Mus musculus
Source: miEAA, miRWalk GO mature

microRNAs (11):
- mmu-let-7b-5p
- mmu-miR-103-3p
- mmu-miR-124-3p
- mmu-miR-140-5p
- mmu-miR-17-5p
- mmu-miR-196a-5p
- mmu-miR-223-3p
- mmu-miR-24-3p
- mmu-miR-301b-3p
- mmu-miR-541-5p
- mmu-miR-758-3p
